Meningocele
Homo sapiens, DisGeNET, all sources

UMLS: C0025299
Class: Disease or Syndrome

Score below 0.1, mostly text-mined (11):
- ASIP (agouti signaling protein)
- ASPA (aspartoacylase)
- C3 (complement C3)
- CSF2 (colony stimulating factor 2)
- MNX1 (motor neuron and pancreas homeobox 1)
- LAMC2 (laminin subunit gamma 2)
- NOTCH3 (notch receptor 3)
- ATG5 (autophagy related 5)
- A1CF (APOBEC1 complementation factor)
- ROPN1L (rhophilin associated tail protein 1 like)
- ASPM (assembly factor for spindle microtubules)
